Organism: Homo sapiens
Source: Enrichr library BioPlanet 2019
Set type: genes taking part in a curated pathway
Resource: https://tripod.nih.gov/bioplanet/

Genes (60):
PILRA, MAPK1, VAV2, MAP2K4, PTPN6, SOS2, PAK1, TSPO, MAPK6, SHC3, TYROBP, MAPK7, PILRB, MAPK13, PIK3CA, GRB2, MAPK12, LAT2, SHC4, LCK, RAC1, SYK, MAPK15, AKT1, HCST,
MAP3K4, MAP3K2, RAC2, HRAS, MAPK3, MAPK8, AKT2, VAV1, INPP5D, KRAS, MAPK9, MAPK10, MAP3K3, LCP2, MAP2K3, MAPK14, RAF1, MAP3K1, PLCG2, MAP2K1, MAP3K5, RAC3, VAV3, LAT, PLCG1,
MAPK4, SHC2, SHC1, NRAS, MAP2K5, SOS1, MAPK11, MAP2K6, AKT3, MAP2K2

Gene set: Natural killer cell receptor signaling pathway
